# abnormal synaptic vesicle morphology

Organism: Mus musculus (genes given as human orthologs)
Source: Harmonizome dataset MPO Gene-Phenotype Associations
Set type: phenotype
Association: gene-phenotype associations from phenotyping studies of knockout mice
Measurement: association by various assays depending on phenotype

any structural anomaly of the small, membrane bound sacs that contain various neurotransmitter molecules that are concentrated at pre-synaptic membranes and release the neurotransmitters by fusion of these vesicles with the presynaptic membrane, followed by exocytosis of their contents (Mammalian Phenotype Ontology, MP_0004769)

Genes (36):
- SLC17A7 (solute carrier family 17 member 7)
- CLCN3 (Cl-/H+ antiporter 3)
- KIF1A (kinesin family member 1A)
- SLC30A3 (solute carrier family 30 member 3)
- GDI1 (GDP dissociation inhibitor 1)
- PCLO (piccolo presynaptic cytomatrix protein)
- SLC18A2 (solute carrier family 18 member A2)
- MECP2 (methyl-CpG binding protein 2)
- APOE (apolipoprotein E)
- STX1A (syntaxin 1A)
- LRRTM1 (leucine rich repeat transmembrane neuronal 1)
- PFN2 (profilin 2)
- SYDE1 (synapse defective Rho GTPase activating protein 1)
- ERC2 (ELKS/RAB6-interacting/CAST family member 2)
- KIF1B (kinesin family member 1B)
- FGF7 (fibroblast growth factor 7)
- COL13A1 (collagen type XIII alpha 1 chain)
- NBEA (neurobeachin)
- FGF22 (fibroblast growth factor 22)
- CACNG2 (calcium voltage-gated channel auxiliary subunit gamma 2)
- TNR (tenascin R)
- DNM1 (dynamin 1)
- BSN (bassoon presynaptic cytomatrix protein)
- SYN2 (synapsin II)
- SLC17A6 (solute carrier family 17 member 6)
- AP3M2 (adaptor related protein complex 3 subunit mu 2)
- NEDD4 (NEDD4 E3 ubiquitin protein ligase)
- CAMK2A (calcium/calmodulin dependent protein kinase II alpha)
- PCDH17 (protocadherin 17)
- STON2 (stonin 2)
- MADD (MAP kinase activating death domain)
- STX1B (syntaxin 1B)
- DNAJC6 (DnaJ heat shock protein family (Hsp40) member C6)
- UNC13A (unc-13 homolog A)
- FGFR2 (fibroblast growth factor receptor 2)
- MAP6 (microtubule associated protein 6)

Link: http://www.informatics.jax.org/searches/Phat.cgi?id=MP:0004769
